Organism: Macaca mulatta
Source: Gene Ontology annotations
Aspect: cellular component
Evidence codes: IBA biological aspect of ancestor; IDA direct assay; IEA electronic annotation; ISS sequence or structural similarity

Genes annotated directly (10):
- MAGI2 (membrane associated guanylate kinase, WW and PDZ domain containing 2): located in, ISS
- HOMER2 (homer scaffold protein 2): located in, IEA | is active in, IBA; IEA
- DISC1 (DISC1 scaffold protein): is active in, IBA; IEA
- RELN (reelin): is active in, IDA (part of cerebral cortex) PMID:10725376
- PRICKLE1 (prickle planar cell polarity protein 1): is active in, IBA; IEA
- LRP4 (LDL receptor related protein 4): located in, ISS (part of forebrain)
- PPP1R9B (protein phosphatase 1 regulatory subunit 9B): is active in, IDA (part of neocortex) PMID:14694533; IBA
- ADGRA1 (adhesion G protein-coupled receptor A1): is active in, IBA; IEA
- PPP1R9A (protein phosphatase 1 regulatory subunit 9A): is active in, IDA (part of neocortex) PMID:15217898; IBA
- GPER1 (G protein-coupled estrogen receptor 1): located in, IEA; ISS

Genes annotated directly: located in, IEA (91):
ABHD17B, ABLIM1, ADAM10, ADCY1, ADCY8, ALS2, ANKS1B, ARHGEF2, ARHGEF9, ATP1A1, ATP7A, BMPR2, BSN, CACNA1C, CALN1, CAMK2N1, CAP2, CLSTN2, CNKSR2, CPEB1, DBNL, DGCR8, DGKI, DLG1, DLG2,
DLG4, DLG5, DMTN, DNM2, DNM3, DROSHA, DTNBP1, EPS8, FABP5, FAM81A, FBXO45, FYN, GOPC, GPHN, GPR50, GRIK2, GRIN2A, GRIN3A, GRM1, GRM3, GSK3B, HOMER1, IQSEC3, ITPR1, KCNAB2,
KLHL17, MAP1A, MAP1B, MAP2, MAP3K7, MAPK8IP2, MPDZ, NCS1, NEFH, NETO1, NETO2, NGFR, NPTN, PALM, PCLO, PKP4, PLCB4, PRKCG, PRKN, PSD, PTEN, PTPRS, RGS14, RNF112, ROS1,
SEMA4C, SEMA4F, SLC8A2, SLC8A3, SORCS2, SORCS3, SPTBN1, SRGAP2, SYN1, SYN2, SYN3, SYNDIG1, SYNGAP1, SYT11, UBE2D4, UBE3B

Genes annotated directly: is active in, IEA (26):
CAPZB CASP3 COMT CRTAC1 DPYSL2 DVL1 EGLN1 EIF3A EIF3E IQSEC2 KPNA1 MIB1 MYO6 PAK2 PAK6 PIP5K1C PLEKHA5 RHEB RPL14 RPL38 RPL7 RPS13 RPS14 RPS27 RPS3
TSC2

Genes annotated directly: is active in, IBA (30):
ADD1, NEGR1, SHISA8, KALRN, ABR, RTN2, NDST1, MAPKAPK3, SAMD14, NOS1, USP8, CTNND2, A0A1D5QGH4, USP50, CAMK1, RTN1, INSYN2A, CAMK2B, SHISA9, CAMK2D, RTN3, EEF2K, ARHGAP44, OPCML, CABP1,
ARHGAP32, SRCIN1, AKAP5, ARHGAP33, ADD2

Genes annotated directly: located in, IEA | is active in, IBA (7):
DNAJC6, IGSF9B, INPP4A, INSYN1, PICK1, SH2D5, SHANK2

Genes annotated directly: is active in, IBA | located in, IEA (17):
SHANK3, SHISA7, NEURL1, ADGRB1, LRRC7, SIGMAR1, NTRK2, HOMER3, BCR, TMEM108, ADD3, RTN4, CAMK2G, CAMK2A, GAP43, SHISA6, SHANK1

Further genes annotated to more specific terms (73):
- GRIN2C (glutamate ionotropic receptor NMDA type subunit 2C)
- LRRTM3 (leucine rich repeat transmembrane neuronal 3)
- GSG1L (GSG1 like)
- RGS9 (regulator of G protein signaling 9)
- GRIK1 (glutamate ionotropic receptor kainate type subunit 1)
- VANGL2 (VANGL planar cell polarity protein 2)
- LRRC4B (leucine rich repeat containing 4B)
- CACNG4 (calcium voltage-gated channel auxiliary subunit gamma 4)
- CACNG8 (calcium voltage-gated channel auxiliary subunit gamma 8)
- NECTIN3 (nectin cell adhesion molecule 3)
- GRIK5 (glutamate ionotropic receptor kainate type subunit 5)
- CSMD2 (CUB and Sushi multiple domains 2)
- RGS7BP (regulator of G protein signaling 7 binding protein)
- IGSF21 (immunoglobin superfamily member 21)
- MPP2 (MAGUK p55 scaffold protein 2)
- GPR158 (G protein-coupled receptor 158)
- PTPRO (protein tyrosine phosphatase receptor type O)
- LRRC4C (leucine rich repeat containing 4C)
- CTNNB1 (catenin beta 1)
- CACNG5 (calcium voltage-gated channel auxiliary subunit gamma 5)
- GRIA3 (glutamate ionotropic receptor AMPA type subunit 3)
- ATP2B2 (ATPase plasma membrane Ca2+ transporting 2)
- NOTCH1 (notch receptor 1)
- LRFN2 (leucine rich repeat and fibronectin type III domain containing 2)
- ANP32E (acidic nuclear phosphoprotein 32 family member E)
- DLG3 (discs large MAGUK scaffold protein 3)
- ERBB4 (erb-b2 receptor tyrosine kinase 4)
- CACNG3 (calcium voltage-gated channel auxiliary subunit gamma 3)
- PRR7 (proline rich 7, synaptic)
- ELFN2 (extracellular leucine rich repeat and fibronectin type III domain containing 2)
- DAGLA (diacylglycerol lipase alpha)
- GRIN3B (glutamate ionotropic receptor NMDA type subunit 3B)
- ADAM22 (ADAM metallopeptidase domain 22)
- FGF22 (fibroblast growth factor 22)
- CHRNA7 (cholinergic receptor nicotinic alpha 7 subunit)
- PRRT1 (proline rich transmembrane protein 1)
- CACNG7 (calcium voltage-gated channel auxiliary subunit gamma 7)
- GRIK3 (glutamate ionotropic receptor kainate type subunit 3)
- LINGO3 (leucine rich repeat and Ig domain containing 3)
- TRAPPC4 (trafficking protein particle complex subunit 4)
- TANC1 (tetratricopeptide repeat, ankyrin repeat and coiled-coil containing 1)
- LIN7B (lin-7 homolog B, crumbs cell polarity complex component)
- GRIK4 (glutamate ionotropic receptor kainate type subunit 4)
- LIN7A (lin-7 homolog A, crumbs cell polarity complex component)
- GRIN1 (glutamate ionotropic receptor NMDA type subunit 1)
- LRFN5 (leucine rich repeat and fibronectin type III domain containing 5)
- ABHD17A (abhydrolase domain containing 17A, depalmitoylase)
- CLSTN3 (calsyntenin 3)
- ASIC1 (acid sensing ion channel subunit 1)
- SLITRK3 (SLIT and NTRK like family member 3)
- GRID2IP (Grid2 interacting protein)
- SEMA4B (semaphorin 4B)
- GRIN2B (glutamate ionotropic receptor NMDA type subunit 2B)
- KCNT1 (potassium sodium-activated channel subfamily T member 1)
- CACNG2 (calcium voltage-gated channel auxiliary subunit gamma 2)
- NTM (neurotrimin)
- IQSEC1 (IQ motif and Sec7 domain ArfGEF 1)
- CRHR1 (corticotropin releasing hormone receptor 1)
- GRID1 (glutamate ionotropic receptor delta type subunit 1)
- GRID2 (glutamate ionotropic receptor delta type subunit 2)
- GRM5 (glutamate metabotropic receptor 5)
- NLGN4X (neuroligin 4 X-linked)
- GRIA4 (glutamate ionotropic receptor AMPA type subunit 4)
- DLGAP2 (DLG associated protein 2)
- LIN7C (lin-7 homolog C, crumbs cell polarity complex component)
- PTK2B (protein tyrosine kinase 2 beta)
- CLSTN1 (calsyntenin 1)
- GRIN2D (glutamate ionotropic receptor NMDA type subunit 2D)
- LRFN1 (leucine rich repeat and fibronectin type III domain containing 1)
- LRRC4 (leucine rich repeat containing 4)
- PLPPR4 (phospholipid phosphatase related 4)
- GRIA2 (glutamate ionotropic receptor AMPA type subunit 2)
- LRFN4 (leucine rich repeat and fibronectin type III domain containing 4)

GO term: postsynaptic density
An electron dense network of proteins within and adjacent to the postsynaptic membrane of an asymmetric, neuron-neuron synapse. Its major components include neurotransmitter receptors and the proteins that spatially and functionally organize them such as anchoring and scaffolding molecules, signaling enzymes and cytoskeletal components.
Identifier: GO:0014069
Synonyms: neuronal postsynaptic density; post synaptic density; post-synaptic density
Parent terms: is a postsynaptic specialization; part of asymmetric synapse
Child terms with annotated genes: postsynaptic density membrane (89); postsynaptic density, intracellular component (8)
